serine-type endopeptidase complex
Bos taurus, Gene Ontology annotations

A protein complex which is capable of serine-type endopeptidase activity.

Identifier: GO:1905370
Parent terms: is a serine-type peptidase complex; is a endopeptidase complex
Child terms with annotated genes: signal peptidase complex (6); mitochondrial inner membrane peptidase complex (1)
Aspect: cellular component
Evidence codes: IEA electronic annotation

Genes annotated directly: part of, IEA (4):
A0A3Q1MBI9 MBL2 PLAU PLAUR

Further genes annotated to more specific terms (7):
- SPCS3 (signal peptidase complex subunit 3)
- IMMP2L (inner mitochondrial membrane peptidase subunit 2)
- SEC11C (SEC11 homolog C, signal peptidase complex subunit)
- SEC11A (SEC11 homolog A, signal peptidase complex subunit)
- SPCS2 (signal peptidase complex subunit 2)
- LOC781197 (signal peptidase complex subunit 1)
- SPCS1 (signal peptidase complex subunit 1)
